Organism: Homo sapiens
Source: Harmonizome dataset GeneSigDB Published Gene Signatures
Set type: PubMedID
Association: gene-PubMedID associations by PubMedID of publication reporting gene signature
Measurement: association by data aggregation

Genes (9):
- BAX (BCL2 associated X, apoptosis regulator)
- BCL10 (BCL10 immune signaling adaptor)
- BNIP3L (BCL2 interacting protein 3 like)
- CASP3 (caspase 3)
- CASP4 (caspase 4)
- CD38 (CD38 molecule)
- EGLN3 (egl-9 family hypoxia inducible factor 3)
- GADD45B (growth arrest and DNA damage inducible beta)
- TIA1 (TIA1 cytotoxic granule associated RNA binding protein)

Set: 16410819-Table5
Study: PMID:16410819
Link: http://genesigdb.org/genesigdb/signaturedetail.jsp?signatureId=16410819-Table5
